# 18477771-Table1

Organism: Homo sapiens
Source: Harmonizome dataset GeneSigDB Published Gene Signatures
Set type: PubMedID
Association: gene-PubMedID associations by PubMedID of publication reporting gene signature
Measurement: association by data aggregation

Genes (33):
- BAG2 (BAG cochaperone 2)
- BAX (BCL2 associated X, apoptosis regulator)
- BCL2 (BCL2 apoptosis regulator)
- BCL2A1 (BCL2 related protein A1)
- CASP3 (caspase 3)
- CASP6 (caspase 6)
- CASP8 (caspase 8)
- CTSB (cathepsin B)
- FAS (Fas cell surface death receptor)
- FCMR (Fc mu receptor)
- GADD45B (growth arrest and DNA damage inducible beta)
- GZMA (granzyme A)
- GZMH (granzyme H)
- IL2RB (interleukin 2 receptor subunit beta)
- LCK (LCK proto-oncogene, Src family tyrosine kinase)
- LITAF (lipopolysaccharide induced TNF factor)
- MCL1 (MCL1 apoptosis regulator, BCL2 family member)
- NFKBIA (NFKB inhibitor alpha)
- PDCD4 (programmed cell death 4)
- PRDX2 (peroxiredoxin 2)
- PRF1 (perforin 1)
- RAF1 (Raf-1 proto-oncogene, serine/threonine kinase)
- RELA (RELA proto-oncogene, NF-kB subunit)
- RHOT2 (ras homolog family member T2)
- SERPINB9 (serpin family B member 9)
- STAT1 (signal transducer and activator of transcription 1)
- TNFAIP3 (TNF alpha induced protein 3)
- TNFAIP8 (TNF alpha induced protein 8)
- TNFSF10 (TNF superfamily member 10)
- TNFSF13 (TNF superfamily member 13)
- TP53 (tumor protein p53)
- TP53BP2 (tumor protein p53 binding protein 2)
- TUBB (tubulin beta class I)

Study: PMID:18477771
Link: http://genesigdb.org/genesigdb/signaturedetail.jsp?signatureId=18477771-Table1
